Organism: Homo sapiens
Source: Rat Genome Database disease ontology annotations
Evidence codes: IAGP association of genotype and phenotype

Genes annotated directly (1):
- ATL1 (atlastin GTPase 1): IAGP from ClinVar PMID:32989326

Disease: Lingual Thyroids
A condition characterized by the presence of rudimentary THYROID tissue at the base of the TONGUE. It is due to failed embryonic development and migration of thyroid tissue to its normal location. The lingual thyroid usually cannot maintain adequate hormone production thereby resulting in HYPOTHYROIDISM.
Identifier: DOID:9000704
Synonyms: lingual thyroid
Parent terms: is a thyroid malformation
